# protein transport from ciliary membrane to plasma membrane (GO:1903445)

Organism: Danio rerio
Source: FishEnrichr library GO Biological Process GeneRIF
Set type: genes linked to the term through PubMed papers that mention both

Genes (20):
cep131, ift54, rab8a, arl13b, dzip1l, ttc8, crb2b, abcc4, ehd3, cep83, ptger4a, crb2a, daw1, vangl2, tapt1b, cc2d2a, crb3a, ehd1b, bbs4, exoc5
